Epithelioid hemangioma
Homo sapiens, Orphanet rare diseases and associated genes

Identifier: ORPHA:675396
Parent terms: is a Benign vascular tumor; is a Rare genetic vascular tumor

Associated genes (5):
- FOS (Fos proto-oncogene, AP-1 transcription factor subunit): part of a fusion gene, PMID:33034932
- FOSB (FosB proto-oncogene, AP-1 transcription factor subunit): part of a fusion gene, PMID:25043949
- LMNA (lamin A/C): part of a fusion gene, PMID:33034932
- VIM (vimentin): part of a fusion gene, PMID:26135557
- ZFP36L2 (ZFP36 like 2 zinc finger CCCH-type): part of a fusion gene, PMID:25043949
